Purine metabolism
Mus musculus, miEAA, KEGG mature

microRNAs (115):
mmu-miR-3082-5p mmu-miR-346-5p mmu-miR-1943-5p mmu-miR-297a-5p mmu-miR-1199-5p mmu-miR-3064-5p mmu-miR-3097-3p mmu-miR-181b-5p mmu-miR-26a-5p mmu-miR-290a-5p mmu-miR-741-3p mmu-miR-182-5p mmu-miR-136-5p mmu-miR-142a-3p mmu-miR-466k mmu-miR-329-3p mmu-miR-23a-3p mmu-miR-3473d mmu-miR-3102-3p mmu-miR-1192 mmu-miR-324-3p mmu-miR-362-3p mmu-miR-9-5p mmu-miR-363-5p mmu-miR-692
mmu-miR-683 mmu-miR-541-5p mmu-miR-30a-5p mmu-miR-5106 mmu-miR-188-3p mmu-miR-1894-5p mmu-miR-207 mmu-miR-301b-3p mmu-miR-653-5p mmu-miR-703 mmu-miR-466d-5p mmu-miR-34b-5p mmu-miR-669c-3p mmu-miR-466a-5p mmu-miR-759 mmu-miR-1251-5p mmu-miR-19b-3p mmu-miR-3076-3p mmu-miR-466p-5p mmu-miR-758-3p mmu-miR-1198-5p mmu-miR-223-3p mmu-miR-3110-5p mmu-miR-125b-5p mmu-miR-590-3p
mmu-miR-141-3p mmu-miR-7b-5p mmu-miR-1952 mmu-miR-466q mmu-miR-466f-3p mmu-miR-200a-3p mmu-miR-1187 mmu-miR-155-5p mmu-miR-124-3p mmu-miR-340-5p mmu-miR-15a-5p mmu-miR-338-5p mmu-miR-23b-3p mmu-miR-129-5p mmu-miR-133a-3p mmu-miR-532-5p mmu-miR-674-5p mmu-miR-3065-5p mmu-miR-5135 mmu-miR-712-5p mmu-miR-292a-5p mmu-miR-181a-5p mmu-miR-24-3p mmu-miR-665-3p mmu-miR-1954
mmu-miR-425-5p mmu-miR-804 mmu-miR-876-5p mmu-miR-466i-5p mmu-miR-511-3p mmu-miR-467f mmu-miR-495-3p mmu-miR-199a-5p mmu-miR-187-3p mmu-miR-3085-3p mmu-miR-706 mmu-miR-511-5p mmu-miR-466l-5p mmu-miR-10a-5p mmu-miR-345-5p mmu-miR-760-5p mmu-miR-1896 mmu-miR-879-3p mmu-miR-654-5p mmu-miR-709 mmu-miR-1901 mmu-miR-1946a mmu-miR-190a-5p mmu-miR-30e-5p mmu-miR-298-5p
mmu-miR-5125 mmu-miR-546 mmu-miR-466i-3p mmu-miR-149-5p mmu-miR-466e-5p mmu-miR-10b-5p mmu-miR-5101 mmu-miR-3098-3p mmu-miR-139-5p mmu-miR-742-3p mmu-miR-1195 mmu-miR-3089-5p mmu-miR-362-5p mmu-miR-704 mmu-miR-3057-3p
